EN1 (engrailed homeobox 1)
Homo sapiens, ChEA3 tissue library, adipose

Content: genes co-expressed with the factor in samples of this tissue

Co-expressed genes (300):
PCDHGB5, TLCD3A, DDAH1, RCN3, SCARF2, P4HA1, LOX, ALPK2, PCDHGA11, HOXC8, ZNF668, ESPNL, TMEM119, CERCAM, VASN, DEPDC7, PHETA2, FN1, THY1, COL6A2, COL16A1, POPDC3, CCIN, CLEC11A, COL6A1,
ADAMTS2, SLC1A1, MEIS3, CDR2L, IKBIP, UCK2, C12orf75, BASP1, HOXC6, VAX2, ERCC2, NUDT11, SERPINH1, P4HA2, CCDC74A, MFAP2, FEZ1, RPL17P50, MINAR1, MYDGF, ALDH18A1, SEC24D, DOK4, GPR176, CCNE1,
HOXC5, ARSB, B3GNT9, YIF1B, KCNK2, HS3ST3B1, ZNF408, TRPV4, KCTD17, C9orf50, MMP14, CALU, SHMT2, TPM2, RECK, ANO4, CHST14, PDIA5, TAX1BP3, PRKD1, JPT1, MAP2K2, LRRC8E, SPOCK1, WASF1,
CBX8, MSANTD3, EMILIN1, FLNC, RAB34, NCS1, METRN, TMEM240, RAB11FIP5, LOXL2, MARVELD1, VDR, TXNDC5, CHPF2, SEC61A1, PRDX4, GARS1, LRRC42, PLIN3, LRRC59, PLPP4, MTHFD2, KLF16, ANXA2P1, ARSJ,
GJD3, SLC35B2, SH3BP4, AFAP1, MMP2, PDLIM2, VKORC1, IGF2BP2, ELK1, TPM4, IRAK1, P4HB, SUGCT, FHL3, ANKRD34A, RPL29P19, TMEM115, FOXL1, BAX, CREB3L1, AP2S1, FAS, PDIA6, SSTR1, CKAP4,
SH3GL1, PANX1, LAYN, LOXL1, ZNF425, POFUT2, RPS19, NAB2, HHIPL1, GPX7, IFI27L2, PGAM1, MARCHF4, PRRX2, AB019441.29, MTHFD1L, COLGALT1, TMEM250, RRAS2, TRAF7, CBS, CCDC74B, VEGFC, ACTL10, TBL2,
KAZALD1, THBS1, P4HA3, CRLF1, METAP1, SRC, ALDH1L2, NXN, GAS6, BLOC1S4, BBC3, ALG1, NACC1, FKBP10, FTH1P3, REXO2, HIF1A, PRAF2, PPP1R3C, LMAN2, FOXD1, FAM86JP, PTGS1, TMEM59L, YIPF5,
TPBG, RAB33A, QSOX1, XRCC6P2, HS3ST3A1, SESN2, LRP12, KIF3C, CD276, BRSK1, MAP6D1, ZMYND19, MCU, ITGBL1, OXCT2P1, SYDE1, KTI12, GLTP, MINPP1, PCDHGA12, SLC2A10, B3GALT6, PCDHGB4, PRPH2, COPS8,
ARF4, ELOVL4, TRIM32, CTD-2192J16.15, TPI1, GPX8, FSCN1, FIBCD1, MORF4L2, SMPD1, PTK7, SLC13A3, SARS1, SLC38A4, HOMER3, SSR3, PTX3, ALG2, MYPOP, YARS1, COL3A1, CDH11, MXRA8, EPS8L2, SLC16A3,
NPM3, ADM2, TXLNA, GPSM1, GSDME, FMN2, EEF1A1P9, PYCR1, HAGHL, S100A16, IL36R, ST6GALNAC4, CDC42EP5, SLC7A1, FAM53A, CARM1, MEX3D, GMPPA, SPATC1L, BAG2, ATP10A, EXT2, XXYLT1, ERGIC1, CTHRC1,
ZNF48, ITGA5, PLOD1, SELENOM, OSTC, RELL2, NRSN2, MANF, CBARP, NGF, MIF, PPME1, FZD8, TMED3, GLI2, RP11-196G11.1, SEC13, AP2A1, SPINDOC, ULBP2, P3H3, MEIS3P2, KDELR2, PPP1R14B, LMO7,
SNPH, MAP1A, NIBAN2, TEKTIP1, TGFB1I1, TP53I3, TGFBI, EEF1B2P3, SAMTOR, TRNP1, TOR1A, RAI14, PUSL1, MARS1, MPG, ZNF497, RAB23, CALR, FTH1P12, P3H1, CPLANE2, CNN2, NT5DC2, RAN, CANT1
